Organism: Drosophila melanogaster
Source: Gene Ontology annotations
Aspect: molecular function
Further genes annotated only to more specific terms: 510
Evidence codes: IBA biological aspect of ancestor; IDA direct assay; IEA electronic annotation; IGI genetic interaction; IMP mutant phenotype; ISS sequence or structural similarity; NAS non-traceable author statement

Genes annotated directly (12):
- Catsup (Catecholamines up): enables, IMP PMID:10471719
- CG10927 (uncharacterized protein): enables, ISS
- CG33172 (uncharacterized protein): enables, ISS
- cnk (connector enhancer of ksr): enables, IDA (has input Raf; has input Ras85D) PMID:14517245
- Dpm2 (Dolichyl-phosphate mannosyltransferase subunit 2): enables, IEA; IBA
- eIF2Balpha (eukaryotic translation initiation factor 2B subunit alpha): enables, IGI with SGD:S000001734 PMID:11060303
- Hsc70-5 (Heat shock protein 70 cognate 5): enables, ISS
- levy (levy): enables, IMP PMID:17435251; IBA
- Mlc1 (Myosin alkali light chain 1): enables, NAS PMID:3106119
- MRG15 (MORF-related gene 15): enables, IDA (has input ash1) PMID:29158494
- Rab3-GAP (Rab3 GTPase activating protein): contributes to, IBA | enables, ISS
- Rab5 (Rab5): enables, IDA (has input Mon1-Ccz1 complex) PMID:37463208

Genes annotated directly: enables, IBA (16):
CG17272, CG2246, CG17770, Arp5, CG30378, CG5024, CG3368, Acam, CG11638, Eip63F-1, COX6AL2, CG13898, Cam, 7B2, THADA, COX6AL

Genes annotated directly: enables, IEA (5):
eIF2Bbeta, Rpn1, Rpn2, Rpn3, wrd

GO term: enzyme regulator activity
A molecular function regulator that modulates a catalytic activity.
Identifier: GO:0030234
Synonyms: catalytic regulator activity; enzyme modulator
Parent terms: is a molecular function regulator activity
Child terms with annotated genes: enzyme inhibitor activity (161); enzyme activator activity (191); cyclase regulator activity (3); kinase regulator activity (98); phosphatase regulator activity (42); histone acetyltransferase regulator activity (1); ornithine decarboxylase regulator activity (1); cysteine-type endopeptidase regulator activity involved in apoptotic process (8); ligase regulator activity (2); ubiquitin-protein transferase regulator activity (8); GTP cyclohydrolase I regulator activity (1); nucleoside-triphosphatase regulator activity (190); peptidase regulator activity (133); DNA topoisomerase type II (double strand cut, ATP-hydrolyzing) regulator activity (1); methyltransferase regulator activity (1)
